Organism: Homo sapiens
Source: Harmonizome dataset COMPARTMENTS Text-mining Protein Localization Evidence Scores
Set type: cellular component
Association: protein-cellular component associations from automated text-mining of biomedical literature
Measurement: association by text-mining

Genes (77):
- ATG16L1 (autophagy related 16 like 1)
- WIPI1 (WD repeat domain, phosphoinositide interacting 1)
- ULK1 (unc-51 like autophagy activating kinase 1)
- RB1CC1 (RB1 inducible coiled-coil 1)
- ATG5 (autophagy related 5)
- ATG12 (autophagy related 12)
- WIPI2 (WD repeat domain, phosphoinositide interacting 2)
- ATG14 (autophagy related 14)
- ACBD5 (acyl-CoA binding domain containing 5)
- STX17 (syntaxin 17)
- UVRAG (UV radiation resistance associated)
- ATG3 (autophagy related 3)
- TECPR1 (tectonin beta-propeller repeat containing 1)
- ATG101 (autophagy related 101)
- RAB33B (RAB33B, member RAS oncogene family)
- NRBF2 (nuclear receptor binding factor 2)
- ZFYVE1 (zinc finger FYVE-type containing 1)
- ATG4B (autophagy related 4B cysteine peptidase)
- GABARAP (GABA type A receptor-associated protein)
- PIK3R4 (phosphoinositide-3-kinase regulatory subunit 4)
- BECN1 (beclin 1)
- RAB33A (RAB33A, member RAS oncogene family)
- NBR1 (NBR1 autophagy cargo receptor)
- ATG9A (autophagy related 9A)
- ATG16L2 (autophagy related 16 like 2)
- ULK2 (unc-51 like autophagy activating kinase 2)
- ATG2A (autophagy related 2A)
- PIK3C3 (phosphatidylinositol 3-kinase catalytic subunit type 3)
- SQSTM1 (sequestosome 1)
- TBC1D17 (TBC1 domain family member 17)
- RUBCN (rubicon autophagy regulator)
- ATG2B (autophagy related 2B)
- ATG7 (autophagy related 7)
- MTMR14 (myotubularin related protein 14)
- TBC1D15 (TBC1 domain family member 15)
- STX12 (syntaxin 12)
- MAP1LC3C (microtubule associated protein 1 light chain 3 gamma)
- ATG4A (autophagy related 4A cysteine peptidase)
- RALB (RAS like proto-oncogene B)
- VAMP8 (vesicle associated membrane protein 8)
- SNX18 (sorting nexin 18)
- CPNE1 (copine 1)
- CALCOCO2 (calcium binding and coiled-coil domain 2)
- AMBRA1 (autophagy and beclin 1 regulator 1)
- RAB24 (RAB24, member RAS oncogene family)
- SH3GLB1 (SH3 domain containing GRB2 like, endophilin B1)
- YWHAZ (tyrosine 3-monooxygenase/tryptophan 5-monooxygenase activation protein zeta)
- GABARAPL2 (GABA type A receptor associated protein like 2)
- MAP1LC3A (microtubule associated protein 1 light chain 3 alpha)
- ATG13 (autophagy related 13)
- VMP1 (vacuole membrane protein 1)
- IGKV3-20 (immunoglobulin kappa variable 3-20)
- LGALS8 (galectin 8)
- PEG3 (paternally expressed 3)
- GABARAPL1 (GABA type A receptor associated protein like 1)
- TNK2 (tyrosine kinase non receptor 2)
- MTOR (mechanistic target of rapamycin kinase)
- MAP4 (microtubule associated protein 4)
- MAP1LC3B (microtubule associated protein 1 light chain 3 beta)
- EDEM1 (ER degradation enhancing alpha-mannosidase like protein 1)
- CHMP2B (charged multivesicular body protein 2B)
- BRWD1 (bromodomain and WD repeat domain containing 1)
- PI3 (peptidase inhibitor 3)
- GCG (glucagon)
- OPTN (optineurin)
- MAP2 (microtubule associated protein 2)
- IGF2R (insulin like growth factor 2 receptor)
- ACP3 (acid phosphatase 3)
- MAPT (microtubule associated protein tau)
- TFEB (transcription factor EB)
- YKT6 (YKT6 vesicular SNARE protein)
- PRDX2 (peroxiredoxin 2)
- DBI (diazepam binding inhibitor, acyl-CoA binding protein)
- APEH (acylaminoacyl-peptide hydrolase)
- PEX14 (peroxisomal biogenesis factor 14)
- CYTH1 (cytohesin 1)
- SCOC (short coiled-coil protein)

Gene set: pre-autophagosomal structure membrane
A cellular membrane associated with the pre-autophagosomal structure. (Gene Ontology, GO_0034045)
